Organism: Homo sapiens
Source: Enrichr library ARCHS4 Kinases Coexp
Set type: genes whose expression correlates most with the named gene across public RNA-seq samples
Resource: http://amp.pharm.mssm.edu/archs4

Genes (299):
PA2G4, CNOT1, SERBP1, SMC1A, MYO19, SYNCRIP, CLUH, NCAPG2, SEC16A, RPTOR, NUP188, MCM4, HASPIN, HSPA9, HDGF, SHMT2, RFWD3, POLR1A, CANX, TRAP1, ASPM, PCNA, HSPD1, RCC1, KIF4A,
LRBA, PAICS, MLEC, GANAB, RANBP2, DDX11, GTF2I, UGGT1, NOLC1, RRP1B, KIF23, ESPL1, SMARCC1, JPT2, TCF20, SENP3, SLC7A1, POLQ, HUWE1, GCN1, CEP192, URB2, NOC2L, TIMELESS, LARP1,
HNRNPL, HTT, CCT5, SPAG5, ALYREF, ASCC3, PPM1G, ACIN1, SRSF1, CSE1L, NSD2, YBX1, MDC1, MYBBP1A, TSR1, BAZ1B, MCM6, UBR5, KHSRP, CHD4, KIF14, IARS1, ETF1, TMPO, HNRNPAB,
ARHGAP11A, LARS2, UBR4, IPO4, EEF2, IGF2BP1, RNF169, MDN1, QSER1, CTPS1, EIF3B, PES1, THOP1, NUFIP2, PRPF8, UBA2, MTOR, ANAPC1, CDCA5, UBFD1, SMC4, U2AF2, CDK12, CCNA2, DYNC1H1,
FKBP4, MSH6, H2AC12, RIF1, CIT, SRPK1, TFDP1, SUPT6H, PANK3, CAD, CAPRIN1, DEPDC1, ORC1, CHD8, TPR, RRM1, ACACA, SUPT16H, MTA2, MYBL2, HCFC1, SLC38A2, RACGAP1, GTF3C1, CCNF,
CCT6A, UBAP2L, RPL4, SSRP1, TTF2, DAZAP1, ICE1, DDX42, KDM1A, NCAPG, HDLBP, SNRNP200, PTPN11, CHAF1A, TCOF1, EPRS1, H3C2, XRCC5, RECQL4, POLA1, NSD1, NCAPD2, AHCTF1, WDR5, IGF2BP3,
TRIM28, LMNB2, FEN1, CKAP5, USP24, IQGAP3, INTS1, NEMP1, NUCKS1, LARS1, RLIM, MCM8, DDB1, DIDO1, ACLY, SELENOI, UBE3C, EIF4G1, NAA50, IARS2, KIF20A, KIFC1, DHX9, AARS1, GART,
MKI67, ATAD2, H1-2, NDC1, XPO1, MCM7, RBM12, NUP155, G3BP1, TRRAP, SCRIB, NONO, PTBP1, PHB2, POLE, CIP2A, TPX2, ZBTB12, BOP1, RAD23B, SMG5, BRCA1, PFAS, SF3B3, AK2,
NUP153, DHFR, EFTUD2, MCMBP, ICMT, MCM10, CCAR2, HERC2, NUP133, E2F1, KIF11, POLD1, URB1, ECPAS, STIP1, NOP9, TFRC, SND1, DHX15, KPNB1, NACC1, TASOR2, CDC25A, FAT1, NSUN2,
CHML, DDX21, BLTP2, BIRC6, MTHFD1, EIF4B, RBM15, MAZ, VARS1, KIF2C, HYOU1, ALDH18A1, SLC1A5, FANCI, MCM2, CCT3, TOPBP1, PDCD11, NCAPD3, LRPPRC, BUB1B, TNPO1, TTLL12, GMPS, XPO5,
TCF3, KDM3B, MCM3AP, ILF3, CLTC, IPO7, SFPQ, EIF3A, RCC2, ATAD3A, SAE1, EXO1, ANLN, TOMM20, UBTF, INCENP, TRIP12, TICRR, CCT7, HNRNPUL1, HEATR1, HNRNPU, PRRC2A, MTHFD1L, NUP210,
AHCY, FOXM1, SLC38A1, DEK, BUB1, PRPF19, MCM3, PDS5A, KDM5C, XPOT, YARS1, SACS, CDC6, TARS1, FANCA, NCR3LG1, HIRA, KNTC1, ANP32A, PARP1, IPO5, NOP14, PIP5K1A, LMNB1

Gene set: PRKDC human kinase ARCHS4 coexpression
